Agoraphobia
Homo sapiens, Enrichr library DisGeNET

Set type: genes associated with a disease
Resource: https://www.disgenet.org

Genes (18):
- CREBBP (CREB binding lysine acetyltransferase)
- SLC6A4 (solute carrier family 6 member 4)
- ADORA2A (adenosine A2a receptor)
- TPH2 (tryptophan hydroxylase 2)
- PHOBS (Phobia, specific)
- EP300 (EP300 lysine acetyltransferase)
- P2RX7 (purinergic receptor P2X 7)
- HTR1A (5-hydroxytryptamine receptor 1A)
- MIR491 (microRNA 491)
- ACE (angiotensin I converting enzyme)
- DRD2 (dopamine receptor D2)
- NPY (neuropeptide Y)
- MIR22 (microRNA 22)
- FMR1 (fragile X messenger ribonucleoprotein 1)
- SGCE (sarcoglycan epsilon)
- SLC6A2 (solute carrier family 6 member 2)
- CAMKK2 (calcium/calmodulin dependent protein kinase kinase 2)
- MAOA (monoamine oxidase A)
